ONECUT1 human tf ARCHS4 coexpression
Homo sapiens, Enrichr library ARCHS4 TFs Coexp

Set type: genes whose expression correlates most with the named gene across public RNA-seq samples
Resource: http://amp.pharm.mssm.edu/archs4

Genes (299):
ABCC11, AC008753.3, AC009299.4, AC011753.6, AC026150.6, AC079248.1, AC079753.4, AC127070.1, AC138517.6, ACKR2, ADAM23, ADAM32, ADAMTSL3, ADGRF2P, AGK, AL023806.1, AL138479.3, ALB, AMBP, AP000568.2, AQP12B, ARHGEF9, ARL10, ARL9, ARV1,
ASGR2, ASIC1, ASTN2, ATP6V1G1, ATPAF1, ATXN3, AUTS2, B3GAT2, BBS9, BORCS8-MEF2B, BTBD19, C10orf53, C3, C4BPB, C6orf163, CALM1P1, CALY, CAPS2, CCDC120, CDC42BPB, CDK17, CDK20, CELA3A, CELF5, CHRNA4,
CLN5, CNIH2, CNNM3, COL6A5, COX7B, CSTPP1, CTC-281F24.2, CTD-2062F14.2, CTD-2124B8.2, CTD-2207O23.12, CTXN2, CYP3A5, DIP2C-AS1, DLGAP3, DNAAF9, DPCD, DRC5, DTD1, DTX1, EEF1A1P34, EFNA3, EHBP1, EID2, ELAVL3, ETV2,
F2, F5, F7, FAM162B, FAM169BP, FAM184A, FAM228B, FAM241A, FAM27D1, FAM27E2, FAM27E3, FBXL2, FCF1, FGFR4, FIMP1, FN3K, FRK, FRMD4A, FSIP2, GALNT16, GARRE1, GDAP1L1, GJB1, GNG8, GNRHR2,
GOLGA7B, GPC2, GRM2, GTF2E1, HLA-V, HMGN1P15, HOOK2, HS3ST4, HSPE1P8, HUNK, IK, INA, ING4, IRF2BPL, ITIH2, KB-1247B1.1, KCNJ5, KCNJ6, KIF3A, KIF5C, KLF11, KLF2P2, KLHL35, KRABD5, KRT26,
LDOC1, LINC02898, LINGO1, LIPT1, LL0XNC01-240C2.1, LMO4, LRRC77P, LYRM2, MAB21L2, MAB21L3, MAP4K3, MAP6, MAPK6P3, MAU2, MC2R, MCEE, MIPOL1, MROH7, MTCO3P13, MTND4P13, MTND4P16, MTND4P35, MTND4P6, MVB12A, MYLK3,
MYO15A, NACAD, NBPF3, NDFIP2, NDP, NDST4, NEDD4, NEFM, NEGR1, NELL1, NFASC, NHLH1, NPBWR1, NRBP2, NRN1, ONECUT2, OR2I1, OTX1, PAH, PAK3, PARP6, PCCA, PCSK5, PDE10A, PDE11A,
PDIA2, PDP2, PEX11A, PGM5P2, PGPEP1, PHB1P5, PLBD2, PLEKHA6, POU2AF1, POU2F2, PPIAL4G, PROC, PSD2, R3HDM2, RAB6D, RALGPS1, RANBP17, RASEF, RBM20, RBM4B, RBP1, RBPJL, REG1CP, RHOXF2B, RIC8B,
RNF144A, RP1-130L23.1, RP11-110J1.2, RP11-12A20.7, RP11-157L3.11, RP11-159H22.1, RP11-193H5.8, RP11-216M21.1, RP11-307E17.11, RP11-331F4.4, RP11-402K9.1, RP11-434D2.9, RP11-452D2.2, RP11-47I22.4, RP11-536C10.3, RP11-553P9.1, RP11-579O24.1, RP11-814E24.1, RP13-279N23.2, RPL7AP8, RPS6KL1, RSPO4, RUNDC3B, SAT2, SAV1,
SBK1, SCLY, SEPTIN7P2, SH3BP5, SHANK1, SHISA9, SHISAL2A, SKIC3, SKOR1, SLC13A5, SLC16A13, SLC17A4, SLC22A20P, SLC26A1, SLC27A3, SLC27A5, SLC2A11, SLC30A5, SLC38A3, SLC4A4, SLC4A5, SLITRK1, SMPD3, SPINK9, SPRN,
SRCIN1, SRD5A1, SRRM3, STK3, STMN2, STMN4, SUZ12, SYT3, TAFA5, TCAF1, TCEAL5, TENM2, TM2D1, TMEM163, TMEM198B, TMEM212, TMEM239, TRAPPC4, TRIM36, TSGA10, TSLIG1, TTC19, TTC7B, TUBB2A, TUSC3,
UBE2K, UNCX, UQCRH, USE1, USP47, USP49, VPS36, VTN, WBP4, WDPCP, WDR86, WFDC1, WNK3, WNT3, WTIP, XDH, XIAP, YBX1P6, ZC3H11D, ZCCHC17, ZFR2, ZNF117, ZNF585B, ZNF793
